GO term: negative regulation of fatty acid oxidation
Species: Rattus norvegicus
Database: Gene Ontology annotations
Description: Any process that stops, prevents, or reduces the frequency, rate or extent of fatty acid oxidation.
Identifier: GO:0046322
Synonyms: down regulation of fatty acid oxidation; down-regulation of fatty acid oxidation; downregulation of fatty acid oxidation
Parent terms: is a negative regulation of fatty acid metabolic process; is a regulation of fatty acid oxidation
Regulates: negatively regulates fatty acid oxidation
Child terms with annotated genes: negative regulation of fatty acid beta-oxidation (8)
Aspect: biological process
Evidence codes: IEA electronic annotation; IMP mutant phenotype; ISO sequence orthology; ISS sequence or structural similarity

Genes annotated directly (7):
- Acacb (acetyl-CoA carboxylase beta): involved in, IEA; ISO
- Acadl (acyl-CoA dehydrogenase, long chain): involved in, ISO
- Acadvl (acyl-CoA dehydrogenase, very long chain): involved in, ISO
- Appl2 (adaptor protein, phosphotyrosine interacting with PH domain and leucine zipper 2): involved in, IEA; ISO
- Dgat2 (diacylglycerol O-acyltransferase 2): involved in, IMP PMID:17526931
- Sirt4 (sirtuin 4): involved in, IEA; ISO
- Sox9 (SRY-box transcription factor 9): involved in, ISS; IEA; ISO

Genes annotated directly: acts upstream of or within, ISO (5):
- Fmo1 (flavin containing dimethylaniline monoxygenase 1)
- Fmo2 (flavin containing dimethylaniline monoxygenase 2)
- Fmo4 (flavin containing dimethylaniline monoxygenase 4)
- Mir199a2 (microRNA 199a-2)
- Mir214 (microRNA 214)

Further genes annotated to more specific terms (7):
Akt1, Cnr1, Dbi, Etfbkmt, Mfsd2a, Pink1, Plin5
